Set: PANC-04-03
Species: Homo sapiens
Database: Harmonizome dataset COSMIC Cell Line Gene CNV Profiles
Set type: cell line
Association: gene-cell line associations by copy number variation of gene across cell lines
Measurement: copy number variation by microarray

High copy number (10):
LCE3A, LCE3E, LCE3D, KPRP, LCE4A, KPLCE, LCE2D, LCE2A, LCE2B, LCE2C

Low copy number (5):
STRC CKMT1A PPIP5K1 CATSPER2 DUSP22
